microRNA set: regulation of genetic imprinting (GO:2000653)
Species: Mus musculus
Database: miEAA, GO Annotations indirect mature

microRNAs (31):
mmu-miR-1896, mmu-miR-1971, mmu-miR-29a-3p, mmu-miR-3970, mmu-miR-672-5p, mmu-miR-466e-3p, mmu-miR-547-3p, mmu-miR-324-3p, mmu-miR-466f-3p, mmu-miR-1b-5p, mmu-miR-5127, mmu-miR-467f, mmu-miR-297b-3p, mmu-miR-466p-3p, mmu-miR-350-3p, mmu-miR-706, mmu-miR-466c-3p, mmu-miR-129-1-3p, mmu-miR-150-5p, mmu-miR-1981-5p, mmu-miR-466d-3p, mmu-miR-129-2-3p, mmu-miR-7b-5p, mmu-miR-541-5p, mmu-miR-539-5p,
mmu-miR-3064-5p, mmu-miR-3085-3p, mmu-miR-466b-3p, mmu-miR-467g, mmu-miR-149-5p, mmu-miR-466a-3p
